Kinase: PLK1 (polo like kinase 1)
Species: Homo sapiens
Database: KEA3, ARCHS4.coexp library
Content: genes co-expressed with the kinase across public RNA-seq samples

Co-expressed genes (300):
UBE2C, IMPDH2, TRAIP, NUP205, MKI67, FKBP4, MZT1, BORA, SSRP1, BOP1, NUP62, CCT3, TUBA1B, U2AF2, TK1, NOC2L, TTK, RUMY4, NUF2, PRRC2A, PAICS, NEIL3, PKMYT1, DEPDC1, TCF3,
HJURP, HNRNPA1, ARL6IP1, CHERP, HMGA1, PPIA, KPNA2, KPNB1, PSME3, TEAD4, TOMM40, CKAP2, AHCY, CENPO, IPO5, HNRNPL, TRAP1, CKS2, CIP2A, SMARCB1, GTSE1, TONSL, CSE1L, SRRT, ATAD3A,
BUB1, POLE, PHGDH, RCC2, KNSTRN, CENPF, CDT1, CCNF, CDCA4, PHB2, CDCA2, MAD2L1, KIF22, TACC3, NOLC1, EIF5A, PRC1, CBX2, SNRPA, SAPCD2, CHTF18, CCT5, ILF3, KIF18A, KIF4A,
AURKB, MAZ, WDR5, BIRC5, RACGAP1, RAD54L, IGF2BP1, RAD21, VARS1, PES1, CCNB1, LRRC59, CDCA3, HMGB2, FANCI, ASPM, MCM7, NT5DC2, RRP1B, XRCC6, CDC25B, POLD2, MRPL12, RCC1, RUMY1,
GPSM2, THOP1, CTPS1, DTYMK, DAZAP1, FBXO5, TUBB4B, TYMS, PKM, KIF2C, FEN1, NPM3, MCM4, PSRC1, LMNB1, CLUH, CDCA5, REEP4, YBX1, RUVBL1, MCM3, MTHFD1, PBK, SMC4, KIF23,
EIF3B, DHFR, MCM5, PHF19, GCN1, MYBBP1A, HMMR, RUMY2, ILF2, CENPA, SUPT16H, C1QBP, RUVBL2, HCFC1, PKN3, DYNC2I2, EIF4G1, JPT2, E2F1, CCNB2, ALYREF, NCAPD3, IPO4, CCT4, TROAP,
RRM2, DLGAP5, SAE1, TUBG1, CDC25C, CKS1B, RUMY3, CCT6A, SRM, KIF14, SPDL1, GAPDH, HASPIN, EXO1, NUSAP1, NCAPH, NACC1, SNRPB, SACK1D, PRMT1, HNRNPM, SKA3, PCNA, CKAP2L, HDGF,
PARP1, CDCA8, NDC1, INCENP, DIAPH3, NEK2, TCF19, RANGAP1, POLD1, HSPD1, SGO2, CEP55, NCAPD2, NCAPG2, DEPDC1B, RPL8, LSM4, FOXM1, CDC45, CCT7, PFAS, EIF3C, TFDP1, NDC80, CENPE,
TCOF1, RFC3, HMGN2, KIFC1, TIMELESS, DNAJC11, ERCC6L, KIF20A, H2AZ1, KIF18B, CHAF1A, DDX54, SMC2, DDX11, CENPN, H2AX, TMPO, TPX2, TOP2A, TICRR, NUP188, TUBB, CDC20, MYBL2, GANAB,
ARHGAP11A, RNF26, MDC1, BCL2L12, STIP1, PHB1, NSD2, FUS, STIL, RAVER1, IQGAP3, UBE2T, SRSF1, NONO, KHSRP, PGAM1, PPM1G, PRMT5, SHMT2, OIP5, BUB1B, SHCBP1, TUFM, ZWINT, ORC1,
SMC1A, CAD, HNRNPA2B1, TRIP13, CDKN3, ECT2, CKAP5, SF3B3, SMPD4, TTLL12, TRIM28, SLC1A5, NCAPG, GINS1, PSMD3, SLC25A10, LARP1, KIF11, HMGB3, UBE2S, MELK, LMNB2, RAN, HNRNPAB, CCDC86,
PARPBP, BUB3, SPAG5, RNASEH2A, POC1A, SGO1, HNRNPUL1, PYCR1, ESPL1, DARS2, SERBP1, CDC6, KIF20B, CCNA2, CARM1, CDK1, PIMREG, ENO1, RECQL4, MRPL37, CDC25A, ANLN, PLK4, AURKA, PA2G4
